# Kit signaling pathway

Organism: Rattus norvegicus
Source: Gene Ontology annotations
Aspect: biological process
Evidence codes: IEA electronic annotation; ISO sequence orthology; ISS sequence or structural similarity

The series of molecular signals initiated by the binding of stem cell factor to the tyrosine kinase receptor KIT on the surface of a target cell, and ending with regulation of a downstream cellular process, e.g. transcription. Stem cell factor (KIT ligand) binding to the receptor Kit mediates receptor dimerization, activation of its intrinsic tyrosine kinase activity and autophosphorylation. The activated receptor then phosphorylates various substrates, thereby activating distinct signaling cascades within the cell that trigger a change in state or activity of the cell.

Genes annotated directly (3):
- Fer (FER tyrosine kinase): involved in, ISS; IEA; ISO
- Kit (KIT proto-oncogene receptor tyrosine kinase): involved in, IEA; ISO
- Mcemp1 (mast cell-expressed membrane protein 1): acts upstream of or within, ISO

Identifier: GO:0038109
Synonyms: Kit signalling pathway; SCF signaling pathway; stem cell factor receptor signaling pathway; stem cell factor signaling pathway
Parent terms: is a cell surface receptor protein tyrosine kinase signaling pathway; is a cytokine-mediated signaling pathway; part of cellular response to stem cell factor stimulus
